GO term: female germ-line stem cell population maintenance
Species: Danio rerio
Database: Gene Ontology annotations
Description: The process by which an organism or tissue maintains a population of female germ-line stem cells.
Identifier: GO:0036099
Parent terms: is a germ-line stem cell population maintenance
Aspect: biological process
Evidence codes: IMP mutant phenotype

Genes annotated directly (1):
- nanos3 (nanos homolog 3): acts upstream of or within, IMP PMID:23228893
